premaxilla
Danio rerio, ZFIN single-gene phenotypes, by affected structure or process

The premaxilla is a bone of the upper jaw. It is an L-shaped bone first visible as a thin sliver in the anterodorsal region of the upper lip, anterior to the dorsal tip of the maxilla (5.7 mm). In the adult, the premaxilla is ligamentously attached to its counterpart at the midline and the kinethmoid posterodorsally, by the premaxillo-rostroid ligaments. Premaxillary teeth are absent in zebrafish.

Identifier: ZFA:0000567
Synonyms: premaxillae
Parent terms: is a dermal bone; part of dermatocranium; part of palatoquadrate arch
Aspect: zebrafish anatomy

Genes whose perturbation gives this phenotype (5):
- ahr2 (aryl hydrocarbon receptor 2): (structure) ahr2<hu3335/hu3335> ZDB-PUB-120117-13
- fgf20a (fibroblast growth factor 20a): (malformed) fgf20a<zp3/zp3> (AB) ZDB-PUB-140102-8
- nkx3-2 (NK3 homeobox 2): (posteroventral orientation) nkx3-2<ua5011/ua5011> (AB) ZDB-PUB-200613-5
- stat3 (signal transducer and activator of transcription 3 (acute-phase response factor)): (morphology) stat3<zf3574/zf3574> (AB) ZDB-PUB-220801-3
- trpm7 (transient receptor potential cation channel, subfamily M, member 7): (composition) trpm7<j124e1/j124e1> ZDB-PUB-050413-15
